Organism: Danio rerio
Source: FishEnrichr library GO Biological Process 2018
Set type: genes annotated to a Gene Ontology biological process

Genes (51):
ahi1, ap1b1, apc, atoh7, cav1, cep290, cib2, crx, cryaa, dkk2, dlx3b, esrrga, esrrgb, fgf3, fgf8a, foxe3, gsc, htt, impdh1a, kif3b, lamb1a, lhx5, mab21l2, med12, mvp,
myb, myo7aa, nherf1a, nono, ocrl, pcsk5a, pcsk7, rab18a, rab18b, rtn4a, rtn4b, scinla, sco2, setb, sfrp1a, sfrp5, sil1, slc12a2, slc26a2, tmie, tyms, vdrb, wdr55, wnt8a, wnt8b,
wwc1

Gene list: sensory organ development (GO:0007423)
